Organism: Drosophila melanogaster
Source: Gene Ontology annotations
Aspect: biological process
Evidence codes: IMP mutant phenotype

Genes annotated directly (1):
- lin (lines): involved in, IMP PMID:19324031

Further genes annotated to more specific terms (2):
- wkd (whacked)
- Rab35 (Rab35)

GO term: proximal/distal axis specification
The establishment, maintenance and elaboration of the proximal/distal axis. The proximal/distal axis is defined by a line that runs from main body (proximal end) of an organism outward (distal end).
Identifier: GO:0009946
Synonyms: proximodistal axis specification
Parent terms: is a axis specification; part of proximal/distal pattern formation
Child terms with annotated genes: polarity specification of proximal/distal axis (2)
